Organism: Homo sapiens
Source: miEAA, miRPathDB GO Biological process mature

microRNAs (1):
hsa-miR-193b-3p

microRNA set: glucose 1-phosphate metabolic process
